inhibitory MHC class I receptor activity
Macaca mulatta, Gene Ontology annotations

Combining with a MHC class I protein complex to mediate signaling that inhibits activation of a lymphocyte.

Identifier: GO:0032396
Parent terms: is a MHC class I receptor activity
Child terms with annotated genes: HLA-A specific inhibitory MHC class I receptor activity (1); HLA-B specific inhibitory MHC class I receptor activity (1)
Aspect: molecular function
Evidence codes: IBA biological aspect of ancestor

Genes annotated directly: enables, IBA (12):
LILRB1, LILRB3, LOC695256, LILRA2, LILRA3, LOC100429193, A0A5F7ZC60, LILRAB, LOC692338, LILRA5, LOC100424418, LILRA1
